# 16417408-Figure4

Organism: Homo sapiens
Source: Harmonizome dataset GeneSigDB Published Gene Signatures
Set type: PubMedID
Association: gene-PubMedID associations by PubMedID of publication reporting gene signature
Measurement: association by data aggregation

Genes (113):
- PIK3R4 (phosphoinositide-3-kinase regulatory subunit 4)
- PLEKHA2 (pleckstrin homology domain containing A2)
- INSIG2 (insulin induced gene 2)
- STRBP (spermatid perinuclear RNA binding protein)
- CTSF (cathepsin F)
- SLC2A3 (solute carrier family 2 member 3)
- ALKBH1 (alkB homolog 1, histone H2A dioxygenase)
- HAUS6 (HAUS augmin like complex subunit 6)
- CEP250 (centrosomal protein 250)
- GNRH1 (gonadotropin releasing hormone 1)
- RAB20 (RAB20, member RAS oncogene family)
- OCIAD1 (OCIA domain containing 1)
- PPP5C (protein phosphatase 5 catalytic subunit)
- CXCR4 (C-X-C motif chemokine receptor 4)
- NAB2 (NGFI-A binding protein 2)
- DDIT4 (DNA damage inducible transcript 4)
- KDM3A (lysine demethylase 3A)
- BHLHE40 (basic helix-loop-helix family member e40)
- VTA1 (vesicle trafficking 1)
- SULT4A1 (sulfotransferase family 4A member 1)
- PFKP (phosphofructokinase, platelet)
- CCL28 (C-C motif chemokine ligand 28)
- MSH2 (mutS homolog 2)
- PLXNB3 (plexin B3)
- LNPK (lunapark, ER junction formation factor)
- SLC6A3 (solute carrier family 6 member 3)
- POU5F1 (POU class 5 homeobox 1)
- ARL6IP1 (ARL6 interacting reticulophagy regulator 1)
- MKNK2 (MAPK interacting serine/threonine kinase 2)
- CCNG2 (cyclin G2)
- MEG3 (maternally expressed 3)
- ZNF777 (zinc finger protein 777)
- OLR1 (oxidized low density lipoprotein receptor 1)
- WSB1 (WD repeat and SOCS box containing 1)
- CSRP2 (cysteine and glycine rich protein 2)
- RTTN (rotatin)
- GPRC5A (G protein-coupled receptor class C group 5 member A)
- ZEB2 (zinc finger E-box binding homeobox 2)
- NAV2 (neuron navigator 2)
- GAL3ST1 (galactose-3-O-sulfotransferase 1)
- PLIN2 (perilipin 2)
- UBE2O (ubiquitin conjugating enzyme E2 O)
- RNASE4 (ribonuclease A family member 4)
- GYS1 (glycogen synthase 1)
- CNTNAP1 (contactin associated protein 1)
- SEMA4B (semaphorin 4B)
- ITPR1 (inositol 1,4,5-trisphosphate receptor type 1)
- WIPF1 (WAS/WASL interacting protein family member 1)
- FGF11 (fibroblast growth factor 11)
- SOX4 (SRY-box transcription factor 4)
- NDRG1 (N-myc downstream regulated 1)
- CAV1 (caveolin 1)
- PMP22 (peripheral myelin protein 22)
- CRABP2 (cellular retinoic acid binding protein 2)
- LOX (lysyl oxidase)
- PIAS2 (protein inhibitor of activated STAT 2)
- PFKFB3 (6-phosphofructo-2-kinase/fructose-2,6-biphosphatase 3)
- LPIN2 (lipin 2)
- CLEC2B (C-type lectin domain family 2 member B)
- PDK1 (pyruvate dehydrogenase kinase 1)
- BRCA2 (BRCA2 DNA repair associated)
- DPYSL2 (dihydropyrimidinase like 2)
- ARRDC3 (arrestin domain containing 3)
- PPL (periplakin)
- UFL1 (UFM1 specific ligase 1)
- C14orf132 (chromosome 14 open reading frame 132)
- NARF (nuclear prelamin A recognition factor)
- SLC1A6 (solute carrier family 1 member 6)
- STC2 (stanniocalcin 2)
- EGLN3 (egl-9 family hypoxia inducible factor 3)
- HK2 (hexokinase 2)
- SLC2A1 (solute carrier family 2 member 1)
- ANGPTL4 (angiopoietin like 4)
- ANKZF1 (ankyrin repeat and zinc finger peptidyl tRNA hydrolase 1)
- PGK1 (phosphoglycerate kinase 1)
- DPYSL4 (dihydropyrimidinase like 4)
- HIPK1 (homeodomain interacting protein kinase 1)
- BNIP3L (BCL2 interacting protein 3 like)
- PPFIA4 (PPFI scaffold protein A4)
- DEPP1 (DEPP autophagy regulator 1)
- IGFBP3 (insulin like growth factor binding protein 3)
- LDHC (lactate dehydrogenase C)
- FAM162A (family with sequence similarity 162 member A)
- P4HA2 (prolyl 4-hydroxylase subunit alpha 2)
- ERO1A (endoplasmic reticulum oxidoreductase 1 alpha)
- PRODH (proline dehydrogenase 1)
- P4HA1 (prolyl 4-hydroxylase subunit alpha 1)
- THOP1 (thimet oligopeptidase 1)
- CKB (creatine kinase B)
- HLA-DRB4 (major histocompatibility complex, class II, DR beta 4)
- STC1 (stanniocalcin 1)
- EXOSC4 (exosome component 4)
- DST (dystonin)
- ARFGEF3 (ARFGEF family member 3)
- SLC6A8 (solute carrier family 6 member 8)
- CALHM6 (calcium homeostasis modulator family member 6)
- JAG2 (jagged canonical Notch ligand 2)
- PLOD2 (procollagen-lysine,2-oxoglutarate 5-dioxygenase 2)
- DUSP10 (dual specificity phosphatase 10)
- MPP2 (MAGUK p55 scaffold protein 2)
- ENPP3 (ectonucleotide pyrophosphatase/phosphodiesterase 3)
- NF1 (neurofibromin 1)
- FAM13A (family with sequence similarity 13 member A)
- HEMGN (hemogen)
- SERPINE1 (serpin family E member 1)
- PLOD1 (procollagen-lysine,2-oxoglutarate 5-dioxygenase 1)
- ADM (adrenomedullin)
- SLC25A42 (solute carrier family 25 member 42)
- ZNF292 (zinc finger protein 292)
- SLC16A3 (solute carrier family 16 member 3)
- CA9 (carbonic anhydrase 9)
- GPI (glucose-6-phosphate isomerase)
- LDHA (lactate dehydrogenase A)

Study: PMID:16417408
Link: http://genesigdb.org/genesigdb/signaturedetail.jsp?signatureId=16417408-Figure4
